Organism: Homo sapiens
Source: Harmonizome dataset GO Cellular Component Annotations 2015 (part 1 of 2)
Set type: cellular component

Genes (4534):
A1CF, AAAS, AAGAB, AAMDC, AAMP, AARS1, AATF, ABCA12, ABCA7, ABCD1, ABCE1, ABCF1, ABHD14A, ABHD14B, ABHD5, ABI2, ABI3, ABL1, ABLIM1, ABLIM3, ABRAXAS2, ABTB1, ACACA, ACADL, ACADVL,
ACAT2, ACBD6, ACD, ACE2, ACIN1, ACLY, ACO1, ACOT11, ACOT7, ACP1, ACP6, ACSBG1, ACSBG2, ACSL4, ACSS2, ACTA2, ACTB, ACTBL2, ACTC1, ACTL7A, ACTL7B, ACTL8, ACTL9, ACTN1, ACTN4,
ACTR10, ACTR1A, ACTR1B, ACTR2, ACTR3B, ACTR5, ACTR6, ACTRT1, ACTRT2, ACTRT3, ACVR2A, ACVR2B, ADA, ADAM10, ADAM17, ADAM8, ADAM9, ADAMTS1, ADAP1, ADAP2, ADAR, ADARB1, ADCY1, ADCY10, ADCY2,
ADCY3, ADCY4, ADD3, ADGB, ADGRV1, ADI1, ADIG, ADIRF, ADK, ADM, ADRA2A, ADRA2C, ADRM1, ADSS1, ADSS2, AEBP1, AFAP1, AFAP1L1, AFAP1L2, AFDN, AFF3, AFG2A, AFG2B, AFP, AFTPH,
AGAP1, AGAP3, AGBL5, AGGF1, AGL, AGO1, AGO2, AGO3, AGO4, AGRN, AGT, AGTPBP1, AGTRAP, AHCY, AHNAK, AHNAK2, AHR, AHRR, AHSA1, AICDA, AIDA, AIF1, AIF1L, AIFM2, AIM2,
AIMP1, AIP, AIPL1, AIRE, AK1, AK5, AK7, AK9, AKAP10, AKAP12, AKAP13, AKAP14, AKAP17A, AKAP3, AKAP4, AKAP6, AKAP8L, AKNAD1, AKR1B1, AKR1C2, AKR1C3, AKR1C4, AKR1E2, AKT1, AKT1S1,
AKT3, AKTIP, ALAS1, ALDH18A1, ALDH1A1, ALDH1A2, ALDH1A3, ALDH3A1, ALDH3B1, ALDH7A1, ALDH8A1, ALDH9A1, ALG2, ALKBH3, ALKBH4, ALKBH6, ALMS1, ALOX12, ALOX15B, ALOXE3, AMACR, AMBRA1, AMH, AMOTL1, ANAPC16,
ANKAR, ANKRD1, ANKRD11, ANKRD12, ANKRD17, ANKRD23, ANKRD27, ANKRD34A, ANKRD34B, ANKRD37, ANKRD54, ANKRD6, ANKS1A, ANKS1B, ANKS6, ANO1, ANP32A, ANP32B, ANXA1, ANXA11, ANXA3, ANXA4, ANXA5, AOC2, AOC3,
AOPEP, AOX1, AP1G1, AP3B2, AP5S1, AP5Z1, APBB1, APBB2, APBB3, APC, APC2, APEH, APEX1, API5, APIP, APOB, APOBEC1, APOBEC3C, APOBEC3F, APOBEC3G, APOBEC3H, APOE, APOL3, APOL5, APOL6,
APP, APPBP2, APPL1, APPL2, APRT, APTX, AQP1, AQP3, AQP4, AQP7, AR, ARAP3, ARC, ARCN1, AREG, AREL1, ARFGAP2, ARFGAP3, ARFGEF1, ARFIP2, ARG1, ARHGAP1, ARHGAP27, ARHGAP4, ARHGAP5,
ARHGAP6, ARHGAP8, ARHGDIB, ARHGEF1, ARHGEF10L, ARHGEF11, ARHGEF12, ARHGEF15, ARHGEF18, ARHGEF2, ARHGEF37, ARHGEF38, ARHGEF40, ARHGEF9, ARID1B, ARID3A, ARID3C, ARID4B, ARIH1, ARIH2, ARL1, ARL14EP, ARL4A, ARL4C, ARL4D,
ARL6, ARL8A, ARL8B, ARMC3, ARMC5, ARMC7, ARNT, ARNT2, ARPC1B, ARPC2, ARPC5, ARPC5L, ARPP19, ARPP21, ARR3, ARRB1, ARRB2, ARVCF, AS3MT, ASAP3, ASB10, ASB6, ASB8, ASCC1, ASCC3,
ASCL2, ASH1L, ASIC3, ASL, ASMTL, ASPA, ASPM, ASPNAT, ASRGL1, ASS1, ASTL, ASZ1, ATCAY, ATE1, ATF2, ATF4, ATF5, ATF7, ATF7IP, ATF7IP2, ATG10, ATG14, ATG4A, ATG4B, ATG4C,
ATG4D, ATG5, ATG7, ATN1, ATP1A2, ATP1B2, ATP2B2, ATP5PD, ATP6V0A1, ATP6V0A2, ATP6V1B1, ATRN, ATXN1, ATXN10, ATXN2, ATXN2L, ATXN3, ATXN7, AUNIP, AURKC, AVIL, AXIN1, AXIN2, AZI2, B2M,
B4GALT3, BAALC, BABAM1, BABAM2, BACH1, BACH2, BAG1, BAG3, BAG6, BAIAP2, BAIAP2L1, BAMBI, BANF1, BANF2, BAP1, BARD1, BARHL2, BASP1, BATF, BBIP1, BBOF1, BBX, BCAR1, BCAS1, BCAS3,
BCAS4, BCDIN3D, BCL10, BCL11A, BCL2, BCL2L1, BCL2L14, BCL3, BCLAF1, BCORL1, BDH1, BDH2, BDNF, BDP1, BECN2, BEGAIN, BEX1, BEX2, BEX3, BEX4, BEX5, BFSP1, BFSP2, BGLAP, BHMT,
BICC1, BICD2, BICDL1, BIN1, BIN3, BIRC2, BIRC3, BIRC5, BIRC7, BIRC8, BIVM, BLM, BLMH, BLOC1S4, BLOC1S6, BLVRB, BLZF1, BMAL2, BMP10, BMP15, BMP6, BMPR2, BNC1, BNC2, BNIP1,
BNIP2, BNIP3, BOD1, BOD1L2, BOK, BOLL, BPI, BPIFB3, BPIFB4, BPTF, BRAP, BRCA1, BRCA2, BRD2, BRD4, BRD7, BRINP1, BRIP1, BRMS1, BRPF1, BRSK1, BRSK2, BRWD1, BSND, BSPRY,
BST2, BSX, BTBD10, BTBD17, BTF3, BTG1, BTG3, BTK, BTN3A3, BUB1, BUB1B, BUD23, BYSL, BZW1, C10orf90, C11orf21, C12orf57, C15orf62, C16orf46, C1D, C1orf116, C1orf198, C1orf56, C1QBP, C1QL1,
C20orf203, C2CD5, C6orf47, C6orf89, C9, C9orf72, C9orf78, CA2, CA6, CA8, CABIN1, CABYR, CACNA1A, CACNA1C, CACNA1S, CACTIN, CACYBP, CADM2, CALB2, CALCA, CALCOCO1, CALCOCO2, CALML6, CALR, CAMK1,
CAMK1D, CAMK2D, CAMK4, CAMKK2, CAMSAP1, CAMSAP2, CAMSAP3, CAMTA1, CAND1, CAPG, CAPN1, CAPN11, CAPN12, CAPN13, CAPN14, CAPN15, CAPN2, CAPN3, CAPN5, CAPN7, CAPN8, CAPN9, CAPNS1, CAPNS2, CAPRIN1,
CAPRIN2, CAPS, CAPSL, CARD10, CARD11, CARD14, CARD17P, CARD8, CARD9, CARM1, CARMIL1, CARMIL2, CARMIL3, CARS1, CASK, CASKIN1, CASKIN2, CASP1, CASP12, CASP14, CASP2, CASP4, CASP5, CASP6, CASP7,
CASP8, CASP8AP2, CASQ2, CASS4, CAST, CASZ1, CATIP, CATSPERZ, CAVIN1, CAVIN2, CAVIN3, CAVIN4, CBL, CBLB, CBLL2, CBR3, CBX7, CC2D1A, CCAR2, CCDC106, CCDC110, CCDC124, CCDC125, CCDC13, CCDC141,
CCDC184, CCDC28B, CCDC40, CCDC50, CCDC6, CCDC62, CCDC8, CCDC85B, CCDC88C, CCDC89, CCHCR1, CCL3, CCL5, CCM2, CCN4, CCNA2, CCNB1, CCND3, CCNDBP1, CCNG2, CCNO, CCR2, CCR5, CCS, CCT2,
CCT3, CCT4, CCT5, CCT6A, CCT7, CCT8, CCT8L2, CD1D, CD209, CD247, CD248, CD2AP, CD2BP2, CD34, CD3D, CD40, CD44, CD79B, CD99, CDAN1, CDC123, CDC14A, CDC16, CDC20, CDC25B,
CDC27, CDC34, CDC37, CDC37L1, CDC42, CDC42BPA, CDC42BPB, CDC42BPG, CDC42EP1, CDC42EP2, CDC42EP3, CDC42EP4, CDC42EP5, CDC42SE1, CDC42SE2, CDC45, CDC5L, CDC6, CDC7, CDCA2, CDCA5, CDCA7, CDCA7L, CDH1, CDH11,
CDH13, CDH3, CDK1, CDK11A, CDK11B, CDK13, CDK14, CDK16, CDK2, CDK20, CDK5, CDK5R1, CDK5R2, CDK5RAP1, CDK5RAP2, CDK5RAP3, CDK6, CDK7, CDK9, CDKL1, CDKL2, CDKL3, CDKL4, CDKL5, CDKN1B,
CDKN1C, CDKN2A, CDKN2AIP, CDKN2B, CDKN2C, CDKN2D, CDKN3, CDV3, CEBPB, CELF1, CELF2, CELF3, CELF4, CELF5, CELF6, CELSR2, CEMIP, CEMP1, CENPC, CENPE, CENPF, CENPI, CENPV, CEP112, CEP120,
CEP126, CEP128, CEP162, CEP170, CEP170B, CEP290, CEP295, CEP350, CEP44, CEP57, CEP57L1, CEP68, CEP70, CEP85, CEP85L, CEP89, CEP95, CEP97, CFAP126, CFAP263, CFAP36, CFAP410, CFAP418, CFAP52, CFL1,
CFLAR, CFTR, CHAF1B, CHAMP1, CHAT, CHCHD1, CHCHD3, CHD1, CHD1L, CHD3, CHD4, CHD9, CHERP, CHI3L1, CHIA, CHML, CHMP2B, CHMP4A, CHMP4B, CHODL, CHP1, CHP2, CHRDL2, CHTF18, CHUK,
CIAO2A, CIAO2B, CIAPIN1, CIB1, CIDEA, CIP2A, CIRBP, CIRSR, CISH, CITED1, CITED4, CKAP2, CKAP2L, CLASP2, CLDN10, CLDN19, CLEC11A, CLEC3B, CLEC4M, CLEC7A, CLIC1, CLIC2, CLIC3, CLIC4, CLIC6,
CLIP1, CLK1, CLLU1, CLMN, CLN3, CLNS1A, CLP1, CLPX, CLTB, CLTC, CLTRN, CLU, CLUH, CMIP, CMPK1, CMTM3, CMTM8, CMTR1, CMTR2, CNEP1R1, CNFN, CNGA3, CNKSR3, CNN3, CNOT12,
CNOT2, CNOT6L, CNP, CNTF, CNTLN, CNTN5, CNTRL, CNTROB, COA1, COASY, COG3, COIL, COLEC10, COMMD1, COMMD10, COMMD2, COMMD3, COMMD4, COMMD5, COMMD6, COMMD8, COP1, COPA, COPB1, COPRS,
COPS2, COPS3, COPS5, COPS6, COPS7A, COPS7B, COPS8, CORO1A, CORO1B, CORO1C, CORO2B, COTL1, COX17, COX19, CPEB1, CPEB2, CPEB3, CPEB4, CPLANE2, CPNE3, CPOX, CPPED1, CPQ, CR1L, CRABP2,
CRACR2A, CRACR2B, CRADD, CRBN, CREBBP, CREM, CRH, CRIP1, CRIP3, CRIPAK, CRIPT, CRK, CRLF3, CRMP1, CRNKL1, CRNN, CROCC, CRTC1, CRTC2, CRTC3, CRY2, CRYAB, CRYBA1, CRYGB, CRYGC,
CRYGD, CRYL1, CRYM, CRYZ, CSDC2, CSDE1, CSE1L, CSK, CSNK1A1, CSNK1A1L, CSNK1G1, CSNK1G3, CSNK2B, CSPP1, CST11, CST7, CST8, CSTA, CSTB, CSTF1, CTCFL, CTDNEP1, CTDP1, CTH, CTHRC1,
CTIF, CTNNA2, CTNNA3, CTNNB1, CTNNBIP1, CTNNBL1, CTNND1, CTNND2, CTTN, CTTNBP2NL, CTU2, CUEDC2, CUL4B, CUL7, CUL9, CUTC, CWC22, CXADR, CXCR3, CXCR4, CXXC1, CXXC5, CYB5R3, CYFIP2, CYGB,
CYP26B1, CYP27B1, CYP2A13, CYP2A7, CYP2B6, CYP2C18, CYP2C19, CYP2C8, CYP2C9, CYP2E1, CYP2F1, CYP2J2, CYP2R1, CYP2S1, CYP2U1, CYP2W1, CYP3A4, CYP4A11, CYP4F12, CYP4F2, CYREN, CYTH1, CYTH2, CYTIP, DAAM1,
DAB2IP, DACH1, DACT1, DACT3, DAG1, DAPK1, DAPK2, DAPK3, DARS1, DAXX, DAZ1, DAZ2, DAZ3, DAZ4, DAZAP1, DAZAP2, DAZL, DBF4B, DBH, DBN1, DBNDD1, DBNDD2, DBNL, DCAF1, DCAF12,
DCAF6, DCAF7, DCAF8, DCANP1, DCDC2, DCLK2, DCLK3, DCLRE1B, DCP1B, DCPS, DCTN1, DCTN2, DCTN4, DCX, DDAH2, DDB1, DDHD1, DDHD2, DDI2, DDIAS, DDIT4, DDIT4L, DDN, DDT, DDTL,
DDX1, DDX11, DDX19A, DDX19B, DDX20, DDX25, DDX28, DDX39A, DDX39B, DDX3X, DDX3Y, DDX4, DDX42, DDX59, DDX6, DDX60, DEAF1, DECR1, DEDD, DEF6, DENND2A, DENND2D, DENND6A, DERA, DESI1,
DESI2, DEUP1, DFFA, DGCR8, DGKB, DGKD, DGKE, DGKG, DGKH, DGKI, DGKK, DGKQ, DGKZ, DHRS2, DHX15, DHX16, DHX30, DHX32, DHX33, DHX34, DHX35, DHX36, DHX37, DHX38, DHX40,
DHX58, DHX8, DHX9, DIAPH1, DICER1, DIDO1, DIMT1, DIP2B, DIS3L, DIS3L2, DKC1, DLC1, DLEC1, DLG1, DLG3, DLG4, DLG5, DLGAP5, DLX5, DMAP1, DMBT1, DMP1, DMRT1, DMTF1, DNAAF1,
DNAAF11, DNAAF19, DNAAF2, DNAAF3, DNAAF4, DNAAF5, DNAAF6, DNAH10, DNAH11, DNAH12, DNAH14, DNAI1, DNAJB4, DNAJB6, DNAJB9, DNAJC17, DNAJC2, DNAJC24, DNAJC3, DNAJC7, DNAL4, DNALI1, DNASE1L2, DND1, DNM1L,
DNM2, DNMT3A, DNMT3B, DNPEP, DNPH1, DNTT, DOC2B, DOCK1, DOCK3, DOCK5, DOCK6, DOK1, DOK3, DPF1, DPF2, DPH3, DPP3, DPP8, DPP9, DPPA3, DPPA5, DPYD, DQX1, DRAM1, DRAM2,
DRC3, DRC7, DRG1, DRG2, DRP2, DSC3, DSN1, DSPP, DST, DSTYK, DTD1, DTD2, DTHD1, DTL, DTNA, DTNB, DTNBP1, DTX1, DTX2, DTX3, DTX3L, DUS2, DUSP1, DUSP10, DUSP12,
DUSP15, DUSP16, DUSP18, DUSP19, DUSP21, DUSP22, DUSP26, DUSP29, DUSP3, DUSP6, DUSP8, DUSP9, DVL2, DXO, DYM, DYNC1I2, DYNC1LI1, DYNC2I2, DYNLL1, DYNLRB1, DYNLT2, DYRK2, DYRK4, DZIP1, DZIP3,
E2F1, E2F3, E2F5, E4F1, EAF1, EAPP, ECD, ECSCR, ECSIT, ECT2, EDARADD, EDC4, EDF1, EDN1, EEA1, EED, EEF1A1, EEF1A2, EEF1AKMT3, EEF1B2, EEF1D, EEF1E1, EEF1G, EEF2, EEF2KMT,
EFCAB13, EFNB1, EFS, EFTUD2, EGFR, EGLN1, EGLN3, EGR1, EGR2, EGR3, EGR4, EHBP1, EHD3, EHMT1, EI24, EID1, EID3, EIF1, EIF2A, EIF2AK1, EIF2AK2, EIF2AK3, EIF2B1, EIF2B2, EIF2B3,
EIF2B4, EIF2B5, EIF2D, EIF2S2, EIF2S3, EIF3A, EIF3B, EIF3E, EIF3G, EIF3K, EIF4A1, EIF4A3, EIF4E, EIF4E1B, EIF4EBP1, EIF4EBP2, EIF4EBP3, EIF4ENIF1, EIF5, EIF5A, EIF5B, EIF6, ELANE, ELAVL1, ELF2,
ELF3, ELF5, ELK4, ELL2, ELMO1, ELMO2, ELMO3, ELMOD1, ELMOD3, ELOA, ELP1, ELP2, ELP3, ELP4, ELP5, EMC2, EMC8, EMC9, EME1, EMG1, EMILIN3, EML2, EML3, EML4, EML5,
EML6, EMP2, EMX1, ENAH, ENC1, ENDOU, ENDOV, ENG, ENO1, ENO3, ENSA, EP300, EPB41L3, EPB41L4A, EPB41L4B, EPB41L5, EPG5, EPHA4, EPHX2, EPN1, EPPK1, EPRS1, EPS15, EPS8L1, EPS8L2,
EPS8L3, ERAL1, ERBB2, ERBIN, ERC1, ERC2, ERCC1, ERCC2, ERCC6L, ERG, ERGIC2, ERI1, ERI2, ERI3, ERLIN2, ERMN, ERN1, ERRFI1, ESD, ESPN, ESR1, ESX1, ETAA1, ETF1, ETHE1,
ETNK1, ETS1, ETV6, EVC, EVC2, EVL, EVPL, EWSR1, EXD2, EXD3, EXO5, EXOC4, EXOC5, EXOC8, EXOSC1, EXOSC10, EXOSC2, EXOSC3, EXOSC4, EXOSC5, EXOSC8, EXOSC9, EYA1, EYA2, EYA3,
EYA4, EZH2, FAAH, FAAP100, FABP2, FABP3, FABP4, FABP5, FABP6, FABP7, FAHD1, FAIM, FAM110A, FAM110B, FAM110C, FAM111A, FAM114A1, FAM120A, FAM131B, FAM161A, FAM162A, FAM174C, FAM185A, FAM193B, FAM194C,
FAM76B, FAM89B, FAN1, FANCA, FANCC, FANCG, FANCI, FANCL, FANK1, FAP, FARP1, FARP2, FARSA, FARSB, FAS, FASN, FBP1, FBXL12, FBXL14, FBXL15, FBXL16, FBXL2, FBXL20, FBXL3, FBXL7,
FBXO10, FBXO11, FBXO3, FBXO34, FBXO38, FBXO4, FBXO40, FBXO5, FBXO6, FBXO7, FBXO9, FBXW2, FBXW5, FBXW7, FBXW8, FCGR2C, FCRLA, FCRLB, FCSK, FDPS, FEM1A, FEM1B, FEM1C, FER, FERMT2,
FERRY3, FES, FEZ1, FGD1, FGD2, FGD3, FGD4, FGD5, FGD6, FGF13, FGF9, FGFR2, FGFR4, FH, FHIT, FHL1, FHOD1, FIGN, FIGNL1, FILIP1, FILIP1L, FIZ1, FKBP1A, FKBP1B, FKBP4,
FKBP6, FLAD1, FLCN, FLG2, FLII, FLNA, FLNB, FLNC, FLT4, FLYWCH1, FMN1, FMNL2, FMNL3, FMR1, FNBP1L, FNIP1, FNIP2, FNTA, FOLH1, FOLH1B, FOXA2, FOXC1, FOXM1, FOXO1, FOXO3,
FOXO4, FOXP3, FPGS, FPGT, FRK, FRMD3, FRMD4A, FRMD4B, FRMD5, FRMD6, FRMPD2, FRY, FSCN1, FSCN2, FSCN3, FSD1, FSHB, FST, FTCD, FTSJ1, FUBP3, FUCA1, FUS, FUT8, FUZ,
FXR1, FXR2, FZD10, FZD2, FZD3, FZD9, G2E3, G3BP1, G3BP2, G6PD, GAB2, GABARAPL2, GABBR1, GABBR2, GABRG2, GADD45A, GADD45B, GADD45G, GALK1, GALK2, GALM, GAN, GAP43, GAPDH, GARIN2,
GARS1, GAS2L1, GAS2L2, GAS2L3, GAS6, GAS7, GBP3, GBP4, GCA, GCC1, GCC2, GCH1, GCHFR, GCKR, GCN1, GCSAM, GDAP1, GDE1, GDF3, GDF9, GDI1, GDI2, GDPD1, GDPD2, GDPGP1,
GEMIN2, GEMIN4, GEMIN5, GEMIN6, GEMIN7, GEMIN8, GET3, GFAP, GFER, GFRA3, GFUS, GHRHR, GIGYF2, GIMAP2, GIMAP7, GIMAP8, GINS1, GINS4, GIPC1, GIPC2, GIT1, GJB3, GLA, GLB1, GLCCI1,
GLE1, GLI1, GLI3, GLIS2, GLO1, GLT1D1, GLTP, GLUD1, GLUD2, GLUL, GLYCTK, GLYR1, GMDS, GMEB1, GMEB2, GMNN, GMPPA, GMPPB, GMPS, GNA11, GNAI1, GNAI2, GNAI3, GNAQ, GNB1L,
GNE, GNL3L, GNMT, GNPDA1, GNPDA2, GOLGA4, GOPC, GORAB, GOT1, GOT1L1, GPBAR1, GPBP1, GPER1, GPHN, GPI, GPLD1, GPN1, GPR142, GPR143, GPRASP1, GPRASP3, GPS1, GPSM2, GPSM3, GPX1,
GPX2, GRAP, GRAP2, GRB10, GRB14, GRB2, GRHL1, GRHPR, GRK2, GRK5, GRM5, GRSF1, GRWD1, GSDMB, GSDMC, GSDME, GSK3B, GSKIP, GSN, GSTA5, GSTCD, GSTM1, GSTM2, GSTM3, GSTM4,
GSTO1, GSTP1, GTF2A1, GTF2A1L, GTF2E2, GTF2I, GTF2IRD1, GTPBP4, GTSF1, GUCY1A2, GUCY1B1, GULP1, GYS1, GYS2, GZF1, GZMB, GZMH, H1-8, HABP4, HADH, HAND1, HARBI1, HARS1, HASPIN, HAT1,
HAUS1, HAUS2, HAUS3, HAUS4, HAUS5, HAUS6, HAUS7, HAUS8, HCFC1, HCFC1R1, HCFC2, HDAC1, HDAC10, HDAC2, HDAC3, HDAC4, HDAC5, HDAC6, HDAC7, HDAC8, HDAC9, HDGF, HDGFL3, HDLBP, HEBP2,
HECTD1, HECTD2, HECTD3, HECW2, HELB, HEPACAM, HEPN1, HERC1, HERC2, HERC4, HERC5, HERC6, HES1, HEXD, HEXIM1, HEXIM2, HEY1, HEY2, HEYL, HGS, HHEX, HHIP, HIC1, HID1, HIF1A,
HIF1AN, HINT1, HINT3, HIP1, HIP1R, HIPK1, HIPK2, HIPK3, HIPK4, HIVEP3, HJURP, HLCS, HLTF, HMBOX1, HMGB2, HMGCS1, HMGN1, HMGN2, HMGN3, HMMR, HMSD, HNF1A, HNF4A, HNMT, HNRNPA1,
HNRNPA1L2, HNRNPA2B1, HNRNPAB, HNRNPDL, HNRNPK, HNRNPL, HNRNPR, HOMER2, HOMER3, HOMEZ, HOOK3, HOXA10, HOXA9, HOXB2, HOXB7, HOXC11, HOXC6, HPGDS, HPRT1, HPS1, HPS4, HRAS, HRH1, HRNR, HSCB,
HSD17B1, HSD17B10, HSD17B11, HSF1, HSF2, HSP90AA1, HSP90AB1, HSPA4L, HSPA6, HSPA9, HSPB1, HSPB2, HSPB3, HSPB6, HSPB7, HSPB8, HSPB9, HSPBAP1, HSPD1, HSPE1-MOB4, HSPH1, HTATIP2, HTR1B, HTR2B, HTR3A,
HTR4, HTT, HUNK, HUS1, HUWE1, HYAL1, HYAL2, HYCC1, HYKK, HYLS1, HYPK, IARS1, IARS2, IBTK, ICA1, ICAM4, ID2, ID3, ID4, IDE, IDH1, IDO2, IER2, IFI16, IFI30,
IFI44, IFI44L, IFIT1, IFIT2, IFIT3, IFNL4, IFT122, IFT43, IFT46, IFT80, IGBP1, IGF2BP1, IGF2BP2, IGF2BP3, IGHMBP2, IKBKB, IKBKE, IKBKG, IKZF1, IKZF3, IL11, IL12A, IL12B, IL13, IL15,
IL16, IL17RB, IL17RE, IL1RAPL1, IL1RN, IL37, IL6, ILF2, ILF3, ILK, ILKAP, IMPA1, IMPA2, IMPACT, IMPDH1, IMPDH2, INCA1, INF2, ING2, ING3, INO80B, INPP5B, INPP5J, INPP5K, INPPL1,
INSC, INSM2, INTS11, INTS13, INTS9, INTU, INVS, IP6K3, IPCEF1, IPO11, IPO13, IPO4, IPO5, IPO7, IPO9, IQGAP1, IQGAP2, IQGAP3, IRAK1, IRAK1BP1, IRAK2, IRAK3, IRAK4, IREB2, IRF1,
IRF2, IRF2BP2, IRF3, IRF4, IRF5, IRF6, IRF7, IRF9, IRS1, IRX3, ISCU, ISG20, ISL1, ISOC2, ITCH, ITGA5, ITGA7, ITGB1, ITGB1BP1, ITGB3BP, ITIH4, ITPA, ITPR3, ITPRID2, ITSN2,
IVL, IVNS1ABP, IWS1, JADE1, JAK1, JAK2, JAKMIP1, JMY, JOSD1, JPT2, JTB, JUP, KANK1, KANK2, KANK4, KARS1, KAT14, KAT7, KATNA1, KATNAL1, KATNAL2, KATNB1, KAZN, KBTBD13, KCNAB3,
KCNH1, KCNIP1, KCNIP2, KCNIP4, KCNN1, KCNS3, KCTD10, KCTD11, KCTD20, KDF1, KDM3A, KDM4A, KDM5A, KDM5B, KEAP1, KHDRBS1, KHK, KIAA0513, KIAA0586, KIAA0753, KIAA1191, KIAA1217, KIF11, KIF12, KIF13B,
KIF14, KIF18A, KIF18B, KIF19, KIF1A, KIF20B, KIF21A, KIF21B, KIF22, KIF25, KIF26B, KIF27, KIF4A, KIF5B, KIF5C, KIF6, KIF9, KIFC2, KIN, KITLG, KIZ, KLC3, KLC4, KLF5, KLF6,
KLF9, KLHDC1, KLHDC10, KLHDC3, KLHDC8B, KLHL1, KLHL10, KLHL2, KLHL20, KLHL21, KLHL22, KLHL24, KLHL25, KLHL27, KLHL4, KLHL41, KLHL42, KLHL5, KLHL7, KLK13, KLK6, KLK8, KMT2A, KMT2E, KNL1,
KNSTRN, KNTC1, KPNA1, KPNA2, KPNA5, KPNA6, KPNB1, KPRP, KRAS, KRIT1, KRR1, KRT10, KRT14, KRT17, KRT18, KRT2, KRT20, KRT24, KRT25, KRT27, KRT28, KRT5, KRT7, KRT71, KRT74,
KRT8, KSR2, KYAT1, KYNU, LACTB, LAMP1, LANCL1, LANCL2, LAP3, LARP1, LARP4B, LARP6, LARP7, LARS1, LAS1L, LATS2, LAX1, LBH, LCA5, LCE1D, LCP1, LDHAL6A, LDHAL6B, LDHB, LDHC,
LECT2, LEF1, LEP, LGALS1, LGALS3, LGALS8, LGALS9, LGR6, LHPP, LIF, LIG4, LILRB1, LIMA1, LIMD1, LIMK1, LIMK2, LIN28A, LIN28B, LIN7C, LITAF, LIX1L, LLGL1, LLGL2, LMCD1, LMLN,
LMNA, LMNTD1, LMO3, LMO7, LNX1, LONP1, LORICRIN, LOXL3, LPGAT1, LPIN1, LPO, LPP, LPXN, LRATD2, LRCH3, LRGUK, LRIG2, LRP1, LRP2BP, LRRC1, LRRC18, LRRC26, LRRC37B, LRRC41, LRRC45,
LRRC49, LRRC7, LRRCC1, LRRFIP1, LRRK1, LRRK2, LRSAM1, LRTOMT, LRWD1, LSG1, LSM1, LSM14A, LSMEM1, LST1, LTA4H, LTF, LTV1, LURAP1, LXN, LY6K, LYN, LYPLA2, LYPLAL1, LZTS1, LZTS2,
LZTS3, M1AP, MACC1, MACF1, MACIR, MAD1L1, MAD2L1BP, MAD2L2, MADD, MAEA, MAEL, MAF, MAF1, MAGEA1, MAGEA11, MAGEB18, MAGEC2, MAGED1, MAGEH1, MAGI1, MAGI2, MAK, MALSU1, MALT1, MAN1A1,
MAP1B, MAP1S, MAP2, MAP2K1, MAP2K2, MAP2K7, MAP3K10, MAP3K11, MAP3K12, MAP3K19, MAP3K2, MAP3K20, MAP3K4, MAP3K6, MAP3K7, MAP3K8, MAP4, MAP4K1, MAP4K2, MAP4K3, MAP4K4, MAP4K5, MAP7, MAP7D1, MAP7D2,
MAP7D3, MAPK1, MAPK10, MAPK12, MAPK14, MAPK4, MAPK6, MAPK7, MAPK8IP1, MAPK8IP2, MAPK8IP3, MAPKAP1, MAPKAPK2, MAPKAPK3, MAPKAPK5, MAPRE1, MAPRE2, MAPRE3, MARCKSL1, MARK1, MARS1, MARVELD1, MARVELD2, MAS1L, MAST1,
MAST2, MAST4, MASTL, MAX, MAZ, MBD1, MBD2, MBD3, MBD3L1, MBD4, MBIP, MBNL1, MBNL2, MBNL3, MBTPS2, MC2R, MCC, MCL1, MCM10, MCM2, MCM3AP, MCM7, MCMBP, MCOLN1, MCOLN3,
MCPH1, MCRS1, MCTS1, MDFI, MDH1, MDK, MDM2, MDN1, MEA1, MEAF6, MECOM, MED15, MED22, MED27, MEDAG, MEF2A, MEF2C, MEIOB, MEN1, MEOX1, MEOX2, MERTK, METAP1, METAP2, METTL1

Gene set: cytoplasm
All of the contents of a cell excluding the plasma membrane and nucleus, but including other subcellular structures. (Gene Ontology, GO_0005737)
Link: http://amigo.geneontology.org/amigo/term/GO:0005737
